Disease: autosomal recessive intellectual developmental disorder 75
Species: Rattus norvegicus
Database: Rat Genome Database disease ontology annotations
Description: An autosomal recessive intellectual developmental disorder that is characterized by global developmental delay apparent from infancy or early childhood and moderate to profoundly impaired intellectual development and that has material basis in homozygous mutation in the PIDD1 gene on chromosome 11p15.
Identifier: DOID:0081234
Synonyms: Intellectual Developmental Disorder, Autosomal Recessive 75, with Neuropsychiatric Features and Variant Lissencephaly; MRT75; PIDD1-ASSOCIATED NEURODEVELOPMENTAL DISORDER; PIDD1-related condition; PIDD1-related disorder
Parent terms: is a lissencephaly; is a autosomal recessive intellectual developmental disorder
Evidence codes: ISO sequence orthology

Genes annotated directly (1):
- Pidd1 (p53-induced death domain protein 1): ISO from OMIM; ISO from ClinVar PMID:16199547
